Organism: Mus musculus
Source: miEAA, miRWalk GO mature

microRNAs (31):
mmu-miR-30a-5p mmu-miR-30b-5p mmu-let-7b-5p mmu-miR-122-5p mmu-miR-149-5p mmu-miR-140-5p mmu-miR-29a-3p mmu-miR-9-5p mmu-miR-15a-5p mmu-miR-23b-3p mmu-miR-146a-5p mmu-miR-30e-5p mmu-miR-30d-5p mmu-miR-34a-5p mmu-miR-26b-5p mmu-miR-136-5p mmu-miR-26a-5p mmu-miR-7b-5p mmu-miR-297a-5p mmu-miR-24-3p mmu-miR-324-3p mmu-miR-541-5p mmu-miR-18a-5p mmu-miR-124-3p mmu-miR-27b-3p
mmu-miR-455-3p mmu-miR-30c-5p mmu-miR-200a-3p mmu-miR-17-5p mmu-miR-29b-3p mmu-miR-125b-5p

microRNA set: GO0010718 positive regulation of epithelial to mesenchymal transition
